GO term: cullin-RING ubiquitin ligase complex
Species: Candida dubliniensis CD36
Database: Gene Ontology annotations
Description: Any ubiquitin ligase complex in which the catalytic core consists of a member of the cullin family and a RING domain protein; the core is associated with one or more additional proteins that confer substrate specificity.
Identifier: GO:0031461
Synonyms: CRL complex; cullin complex
Parent terms: is a ubiquitin ligase complex
Child terms with annotated genes: anaphase-promoting complex (4); SCF ubiquitin ligase complex (5); Cul4-RING E3 ubiquitin ligase complex (1)
Aspect: cellular component
Evidence codes: IEA electronic annotation

Genes annotated directly (1):
- CD36_25510 (cullin): part of, IEA

Further genes annotated to more specific terms (9):
RUB1 CD36_28630 SKP1 CD36_50820 CD36_62490 HRT1 CTA6 UBC4 CDC53
